oligosaccharide metabolic process
Canis lupus familiaris, Gene Ontology annotations

The chemical reactions and pathways involving oligosaccharides, molecules with between two and (about) 20 monosaccharide residues connected by glycosidic linkages.

Identifier: GO:0009311
Synonyms: oligosaccharide metabolism
Parent terms: is a carbohydrate metabolic process
Child terms with annotated genes: disaccharide metabolic process (5); oligosaccharide biosynthetic process (9); oligosaccharide catabolic process (8)
Aspect: biological process
Evidence codes: IBA biological aspect of ancestor; IEA electronic annotation

Genes annotated directly: involved in, IBA; IEA (10):
ST8SIA1, GLA, NAGA, ST6GALNAC5, ST8SIA2, ST6GALNAC6, ST8SIA6, ST8SIA3, ST6GALNAC3, ST6GALNAC4

Genes annotated directly: involved in, IEA (4):
- FUT4 (fucosyltransferase 4)
- MOGS (mannosyl-oligosaccharide glucosidase)
- ST8SIA4 (ST8 alpha-N-acetyl-neuraminide alpha-2,8-sialyltransferase 4)
- ST8SIA5 (ST8 alpha-N-acetyl-neuraminide alpha-2,8-sialyltransferase 5)

Further genes annotated to more specific terms (17):
- B3GALNT1 (beta-1,3-N-acetylgalactosaminyltransferase 1)
- CTBS (chitobiase)
- FBP1 (fructose-bisphosphatase 1)
- FBP2 (fructose-bisphosphatase 2)
- FUT9 (fucosyltransferase 9)
- LALBA (lactalbumin alpha)
- LCT (lactase)
- MAN2C1 (mannosidase alpha class 2C member 1)
- MGAT2 (alpha-1,6-mannosyl-glycoprotein 2-beta-N-acetylglucosaminyltransferase)
- MPDU1 (mannose-P-dolichol utilization defect 1)
- NEU1 (neuraminidase 1)
- NEU2 (neuraminidase 2)
- NEU3 (neuraminidase 3)
- NEU4 (neuraminidase 4)
- ST3GAL4 (ST3 beta-galactoside alpha-2,3-sialyltransferase 4)
- ST6GALNAC1 (ST6 N-acetylgalactosaminide alpha-2,6-sialyltransferase 1)
- TREH (trehalase)
